Phenotype: abnormal stomach muscularis externa morphology
Species: Mus musculus
Database: Mouse Genome Informatics, Mammalian Phenotype annotations of single-gene genotypes
Description: any structural anomaly of the smooth muscle layer of the stomach wall that functions to churn and mix food and gastric secretions as well as to move food along the digestive tract to the intestines
Identifier: MP:0010779
Synonyms: abnormal gastric muscularis morphology; abnormal gastric smooth muscle morphology; abnormal muscularis externa morphology
Parent terms: is a abnormal smooth muscle morphology; is a abnormal stomach wall morphology
Child terms with annotated genes: abnormal stomach smooth muscle circular layer morphology (2); abnormal stomach smooth muscle outer longitudinal layer morphology (1)

Genes whose perturbation gives this phenotype (1):
- Ocln (occludin): Ocln<Gt(ROSA)39Tshi>/Ocln<Gt(ROSA)39Tshi> PMID:16679411; Ocln<tm1Tshi>/Ocln<tm1Tshi> PMID:16679411

Further genes annotated to more specific terms (2):
Gata3, Nos1
